Gene list: H9
Species: Homo sapiens
Database: Harmonizome dataset COSMIC Cell Line Gene CNV Profiles
Set type: cell line
Association: gene-cell line associations by copy number variation of gene across cell lines
Measurement: copy number variation by microarray

Low copy number (50):
RMI2 SOCS1 PRM2 CLEC16A PRM3 TNP2 PRM1 MPDZ LINC00583 TYRP1 LURAP1L NFIB RB1-DT SNORD27 PTPRD CASK TRD MTRNR2L6 PRSS1 TRA TRGC2 RB1 MIR4473 TRAC MLLT3
MIR4474 TRDC MIR491 SNORA30 TARP FOCAD HACD4 IFNB1 IFNW1 IFNA21 IFNA4 IFNA17 IFNA16 IFNA7 IFNA10 IFNA14 IFNA22P IFNA5 KLHL9 IFNA6 IFNA13 IFNA2 IFNA8 IFNA1 IFNE
